Organism: Homo sapiens
Source: Enrichr library DisGeNET
Set type: genes associated with a disease
Resource: https://www.disgenet.org

Genes (30):
- ACTB (actin beta)
- BGLAP (bone gamma-carboxyglutamate protein)
- CCHCR1 (coiled-coil alpha-helical rod protein 1)
- CLCN5 (Cl-/H+ antiporter 5)
- COX8A (cytochrome c oxidase subunit 8A)
- CYP24A1 (cytochrome P450 family 24 subfamily A member 1)
- DBP (D-box binding PAR bZIP transcription factor)
- DKK1 (dickkopf Wnt signaling pathway inhibitor 1)
- FGF23 (fibroblast growth factor 23)
- FRZB (frizzled related protein)
- GH1 (growth hormone 1)
- GLRA2 (glycine receptor alpha 2)
- KL (klotho)
- MEPE (matrix extracellular phosphoglycoprotein)
- PHEX (phosphate regulating endopeptidase X-linked)
- PHEX-AS1 (PHEX antisense RNA 1)
- POTEF (POTE ankyrin domain family member F)
- PTH (parathyroid hormone)
- RAPGEF5 (Rap guanine nucleotide exchange factor 5)
- RELB (RELB proto-oncogene, NF-kB subunit)
- SCG5 (secretogranin V)
- SELENBP1 (selenium binding protein 1)
- SFRP1 (secreted frizzled related protein 1)
- SHBG (sex hormone binding globulin)
- SKA1 (spindle and kinetochore associated complex subunit 1)
- SLC17A1 (solute carrier family 17 member 1)
- SLC34A1 (solute carrier family 34 member 1)
- SLC34A3 (solute carrier family 34 member 3)
- TBX1 (T-box transcription factor 1)
- VDR (vitamin D receptor)

Gene set: Hypophosphatemic Rickets, X-Linked Dominant
